Organism: Mus musculus
Source: Gene Ontology annotations
Aspect: molecular function
Evidence codes: IDA direct assay

Genes annotated directly (1):
- Naalad2 (N-acetylated alpha-linked acidic dipeptidase 2): enables, IDA (occurs in testis) PMID:21908619

GO term: N-formylglutamate deformylase activity
Catalysis of the reaction: N-formyl-L-glutamate + H2O = L-glutamate + formate.
Identifier: GO:0050129
Parent terms: is a hydrolase activity, acting on carbon-nitrogen (but not peptide) bonds, in linear amides
